# TG(15:0/16:0/20:4(5Z,8Z,11Z,14Z))[iso6]

Organism: Homo sapiens
Source: Harmonizome dataset HMDB Metabolites of Enzymes
Set type: metabolite
Association: protein-metabolite associations by manual literature curation
Measurement: association by literature curation

Genes (26):
- GPAT3 (glycerol-3-phosphate acyltransferase 3)
- PLIN4 (perilipin 4)
- PNPLA3 (patatin like domain 3, 1-acylglycerol-3-phosphate O-acyltransferase)
- LPL (lipoprotein lipase)
- LIPG (lipase G, endothelial type)
- DGAT2 (diacylglycerol O-acyltransferase 2)
- LIPF (lipase F, gastric type)
- LIPC (lipase C, hepatic type)
- PNLIPRP3 (pancreatic lipase related protein 3)
- PNPLA4 (patatin like domain 4, phospholipase and triacylglycerol lipase)
- MOGAT3 (monoacylglycerol O-acyltransferase 3)
- MGLL (monoglyceride lipase)
- PNLIP (pancreatic lipase)
- MOGAT2 (monoacylglycerol O-acyltransferase 2)
- PNLIPRP2 (pancreatic lipase related protein 2 (gene/pseudogene))
- PLB1 (phospholipase B1)
- CES1 (carboxylesterase 1)
- PNPLA2 (patatin like domain 2, triacylglycerol lipase)
- MTTP (microsomal triglyceride transfer protein)
- DGAT1 (diacylglycerol O-acyltransferase 1)
- P4HB (prolyl 4-hydroxylase subunit beta)
- CEL (carboxyl ester lipase)
- MOGAT1 (monoacylglycerol O-acyltransferase 1)
- PNLIPRP1 (pancreatic lipase related protein 1)
- LIPE (lipase E, hormone sensitive type)
- APOC2 (apolipoprotein C2)

Link: http://www.hmdb.ca/metabolites/HMDB11702
